# PDGFRA

Organism: Homo sapiens
Source: miEAA, miRTarBase mature

microRNAs (61):
hsa-miR-8075 hsa-miR-6778-5p hsa-miR-1910-3p hsa-miR-630 hsa-miR-548j-3p hsa-miR-6733-5p hsa-miR-149-3p hsa-miR-3153 hsa-miR-6883-5p hsa-miR-6511a-5p hsa-miR-146b-5p hsa-miR-548x-3p hsa-miR-105-5p hsa-miR-628-5p hsa-miR-548am-3p hsa-miR-6799-5p hsa-miR-26b-5p hsa-miR-650 hsa-miR-129-5p hsa-miR-34a-5p hsa-miR-4772-3p hsa-miR-6746-5p hsa-miR-3612 hsa-miR-139-3p hsa-miR-30b-3p
hsa-miR-140-5p hsa-miR-298 hsa-miR-130a-3p hsa-miR-8485 hsa-miR-544a hsa-miR-6785-5p hsa-miR-455-3p hsa-miR-3689a-3p hsa-miR-2276-3p hsa-miR-181a-5p hsa-miR-548aj-3p hsa-miR-4668-5p hsa-miR-4728-5p hsa-miR-143-3p hsa-miR-5582-3p hsa-miR-3689c hsa-miR-7853-5p hsa-miR-1233-5p hsa-miR-6739-5p hsa-miR-548ae-3p hsa-miR-29b-3p hsa-miR-1827 hsa-miR-1273h-5p hsa-miR-3689b-3p hsa-let-7b-5p
hsa-miR-483-5p hsa-miR-218-5p hsa-miR-548ah-3p hsa-miR-130b-3p hsa-miR-6780a-5p hsa-miR-34c-5p hsa-miR-6779-5p hsa-miR-6885-3p hsa-miR-4719 hsa-miR-548aq-3p hsa-miR-7106-5p
